Organism: Sus scrofa
Source: miEAA, GO Annotations indirect mature

microRNAs (1):
ssc-miR-130b-3p

microRNA set: regulation of protein localization to plasma membrane (GO:1903076)
